brittle cornea syndrome 2
Xenopus tropicalis, Alliance of Genome Resources disease annotations

An Ehlers-Danlos syndrome that has material basis in homozygous mutation in the PRDM5 gene on chromosome 4q27.

Identifier: DOID:0080729
Synonyms: BCS2
Parent terms: is a autosomal recessive disease; is a scleral disease; is a Brittle Cornea Syndrome
Evidence codes: IEA electronic annotation

Associated genes (1):
- prdm5 (PR domain 5): implicated via orthology, IEA based on PRDM5 (Hsa)
